Disease: acne
Species: Rattus norvegicus
Database: Rat Genome Database disease ontology annotations
Description: A sebaceous gland disease characterized by areas of blackheads, whiteheads, pimples, greasy skin, and possibly scarring.
Identifier: DOID:6543
Synonyms: acne varioliformis; acne vulgaris; frontalis acne
Parent terms: is a Acneiform Eruptions; is a sebaceous gland disease
Child terms with annotated genes: PAPA syndrome (2); Acne Conglobata (1); Retinal Dystrophy, Iris Coloboma, and Comedogenic Acne Syndrome (1)
Evidence codes: ISO sequence orthology

Genes annotated directly (28):
- Pstpip1 (proline-serine-threonine phosphatase-interacting protein 1): ISO from CTD PMID:27106250
- Dync2i1 (dynein 2 intermediate chain 1): ISO from ClinVar PMID:25741868
- Scn2a (sodium voltage-gated channel alpha subunit 2): ISO from ClinVar PMID:12620097
- Stxbp1 (syntaxin binding protein 1): ISO from ClinVar PMID:25741868
- Tnfrsf1a (TNF receptor superfamily member 1A): ISO PMID:20556591
- Dock8 (dedicator of cytokinesis 8): ISO from ClinVar PMID:25741868
- Mefv (MEFV innate immunity regulator, pyrin): ISO from CTD PMID:27106250
- Dscam (DS cell adhesion molecule): ISO from ClinVar
- Abcc9 (ATP binding cassette subfamily C member 9): ISO from ClinVar PMID:22608503
- Tnf (tumor necrosis factor): susceptibility, ISO PMID:18615253
- Nexmif (neurite extension and migration factor): ISO from ClinVar PMID:25741868
- Il4r (interleukin 4 receptor): ISO PMID:22705603
- Snapc4 (small nuclear RNA activating complex, polypeptide 4): ISO from ClinVar PMID:36965478
- Brwd3 (bromodomain and WD repeat domain containing 3): ISO from ClinVar
- Nlrp3 (NLR family, pyrin domain containing 3): ISO from CTD PMID:27106250
- Il17a (interleukin 17A): ISO PMID:23924903
- Fgfr2 (fibroblast growth factor receptor 2): ISO from ClinVar PMID:10067911
- Grin2b (glutamate ionotropic receptor NMDA type subunit 2B): ISO from ClinVar
- Mc4r (melanocortin 4 receptor): ISO from ClinVar PMID:12499395
- Kmt2a (lysine methyltransferase 2A): ISO from ClinVar PMID:25741868
- Dnah11 (dynein, axonemal, heavy chain 11): ISO from ClinVar PMID:25741868
- Nod2 (nucleotide-binding oligomerization domain containing 2): ISO from CTD PMID:27106250
- Tnfrsf1b (TNF receptor superfamily member 1B): susceptibility, ISO PMID:20861605
- Cat (catalase): ISO PMID:11349462; ISO PMID:16489259 | severity, ISO PMID:23174057
- Tlr2 (toll-like receptor 2): ISO PMID:18241264 | severity, ISO PMID:20726329 | susceptibility, ISO PMID:20861605
- Igf1 (insulin-like growth factor 1): ISO PMID:21054577; ISO PMID:7608381
- Ehmt1 (euchromatic histone lysine methyltransferase 1): ISO from ClinVar PMID:25741868
- Ctns (cystinosin, lysosomal cystine transporter): ISO from ClinVar PMID:12204010

Shown not to apply (2):
- Tlr4 (toll-like receptor 4)
- Igf1 : no association, ISO PMID:9347796

Further genes annotated to more specific terms (3):
- Rbp4 (retinol binding protein 4)
- Il1b (interleukin 1 beta)
- Tlr4 (toll-like receptor 4)
